# NRCAM

Organism: Homo sapiens
Source: miEAA, NPInter mature

microRNAs (37):
- hsa-miR-194-5p
- hsa-miR-33a-3p
- hsa-miR-890
- hsa-miR-4311
- hsa-miR-545-3p
- hsa-miR-130a-3p
- hsa-miR-708-3p
- hsa-miR-155-3p
- hsa-miR-205-3p
- hsa-miR-3145-3p
- hsa-miR-21-3p
- hsa-miR-455-3p
- hsa-miR-101-3p
- hsa-miR-452-3p
- hsa-miR-633
- hsa-miR-30d-3p
- hsa-miR-138-2-3p
- hsa-miR-181d-5p
- hsa-miR-30e-3p
- hsa-miR-20a-3p
- hsa-miR-885-3p
- hsa-miR-411-3p
- hsa-miR-379-3p
- hsa-miR-1228-3p
- hsa-miR-23b-3p
- hsa-miR-23a-3p
- hsa-miR-1304-5p
- hsa-miR-372-3p
- hsa-miR-486-3p
- hsa-miR-297
- hsa-miR-3120-3p
- hsa-miR-548p
- hsa-miR-92a-2-5p
- hsa-miR-224-3p
- hsa-miR-30a-3p
- hsa-miR-217-5p
- hsa-miR-675-3p
